# Venous endothelial cell, Heart

Organism: Mus musculus
Source: CellMarker 2.0
Tissue: Heart
Condition: normal

Marker genes (1):
- Ephb4 (Eph receptor B4): experiment (PMID 31471188)

Cell Ontology: CL:0002543
Papers: CoBATCH for High-Throughput Single-Cell Epigenomic Profiling. Molecular cell 2019 (PMID 31471188)
